Organism: Homo sapiens
Source: Rat Genome Database disease ontology annotations
Evidence codes: IAGP association of genotype and phenotype

Genes annotated directly (1):
- RPS29 (ribosomal protein S29): IAGP from ClinVar; IAGP from OMIM; IAGP from ClinVar PMID:24829207; 2 more

Disease: Diamond-Blackfan anemia 13
A Diamond-Blackfan anemia that has material basis in heterozygous mutation in the RPS29 gene on chromosome 14q21.3.
Identifier: DOID:0111889
Synonyms: DBA13; RPS29-related condition; RPS29-related Diamond-Blackfan anemia
Parent terms: is a autosomal dominant disease; is a Diamond-Blackfan anemia
